Gene set: VANDETANIB
Species: Homo sapiens
Database: Harmonizome dataset DGIdb Drug Targets 2026
Description: A quinazoline that is 7-[(1-methylpiperidin-4-yl)methoxy]quinazoline bearing additional methoxy and 4-bromo-2-fluorophenylamino substituents at positions 6 and 4 respectively. Used for the treatment of symptomatic or progressive medullary thyroid cancer in patients with unresectable locally advanced or metastatic disease. (Chemical Entities of Biological Interest Ontology, CHEBI_49960)
Link: https://dgidb.org/results?searchType=drug&searchTerms=VANDETANIB
Set type: drug
Association: protein-drug associations by data aggregation and curation
Measurement: association by data aggregation

Genes (56):
EPHA10 EPHB6 UPF1 EPHB3 EPHA4 RET EPHA1 EPHA5 EPHA6 EPHB1 EPHA7 EPHA8 EPHB2 EPHA3 EPHB4 PTK6 APC KDR FLT4 FLT1 TEK EPHA2 TYRO3 LTK EGFR
MAP4K5 ACVR1 MAP4K4 FYN ATM ALK LRRK2 ABL1 AXL MAP2K2 PTEN ROCK2 ERBB3 ERBB4 SRC LCK MAP2K1 PDGFRA AURKB BTK MAPK14 PDGFRB KRAS FGFR1 HTT
MTOR ERBB2 IDH1 YES1 CYP3A4 GMNN
